adult serotonergic T3 neuron
Drosophila melanogaster, Alliance of Genome Resources curated wild-type expression

Adult serotonergic thoracic neuron whose cell body is located in ventromedial and posterior in the metathoracic segment.

Identifier: FBbt:00110964
Parent terms: is a adult serotonergic neuron; is a adult VNC neuron; is a serotonergic T3 neuron

Genes expressed here (2):
- ple (pale): (adult stage, in situ reporter) PMID:27936023
- Trhn (Tryptophan hydroxylase neuronal): (adult stage, in situ reporter) PMID:27936023
